ketotifen
Homo sapiens, DSigDB

Evidence: ChEMBL activity

Targets (2):
- DRD1 (dopamine receptor D1): Potency 1995.3 nM
- CYP2D6 (cytochrome P450 family 2 subfamily D member 6 (gene/pseudogene)): AC50 7943.28 nM; AC50 3162.28 nM; AC50 5011.87 nM; Potency 5011.9 nM
